# Pelvic girdle weakness

Organism: Homo sapiens
Source: Enrichr library DisGeNET
Set type: genes associated with a disease
Resource: https://www.disgenet.org

Genes (11):
- ANO5 (anoctamin 5)
- DNAJB6 (DnaJ heat shock protein family (Hsp40) member B6)
- DPM3 (dolichyl-phosphate mannosyltransferase subunit 3, regulatory)
- FKRP (fukutin related protein)
- HNRNPDL (heterogeneous nuclear ribonucleoprotein D like)
- LMNA (lamin A/C)
- MYOT (myotilin)
- RYR1 (ryanodine receptor 1)
- SMCHD1 (structural maintenance of chromosomes flexible hinge domain containing 1)
- TRIM32 (tripartite motif containing 32)
- VCP (valosin containing protein)
